signal sequence receptor activity
Saccharomyces cerevisiae S288C, Gene Ontology annotations

Binding to a signal sequence, a short stretch of amino acids found in a protein that acts as a signal for its proper localization in the cell.

Identifier: GO:0005048
Parent terms: is a molecular_function
Child terms with annotated genes: peroxisome signal sequence receptor activity (4); endoplasmic reticulum signal sequence receptor activity (3); ER lumen protein retrieval receptor activity (1); mitochondrial signal sequence receptor activity (4)
Aspect: molecular function
Evidence codes: IBA biological aspect of ancestor; IDA direct assay; IEA electronic annotation; IGI genetic interaction; IMP mutant phenotype; ISA sequence alignment; ISS sequence or structural similarity; NAS non-traceable author statement

Genes annotated directly (8):
- SEC61 (translocon subunit SEC61): enables, IDA PMID:12134063; IBA
- SFB2 (COPII subunit SFB2): enables, ISS PMID:12941277
- SSH1 (Ssh1p): enables, IDA PMID:12134063; IBA
- VTH2 (signal sequence-binding protein): enables, IGI with PEP1 PMID:8636229; IEA; ISA PMID:8636229
- SFB3 (Sfb3p): enables, ISS PMID:12941277
- MRL1 (Mrl1p): enables, IGI with PEP1 PMID:11470415
- VTH1 (signal sequence-binding protein): enables, IGI with PEP1 PMID:8662642; IEA
- SEC24 (COPII subunit SEC24): enables, IMP PMID:12941277

Complexes and other annotated entities (2):
- SEC61 protein-conducting channel complex: enables, NAS PMID:20826819
- SSH1 translocon complex: enables, NAS PMID:8612571

Further genes annotated to more specific terms (12):
ERD2 PEX19 PEX5 PEX7 PEX9 SRP14 SRP54 SRP68 TIM50 TOM20 TOM22 TOM70
